negative regulation of Schwann cell proliferation
Homo sapiens, miEAA, miRPathDB GO Biological process mature

microRNAs (10):
- hsa-miR-5701
- hsa-miR-222-3p
- hsa-miR-3151-5p
- hsa-miR-221-3p
- hsa-miR-9-5p
- hsa-miR-101-3p
- hsa-miR-4667-5p
- hsa-miR-4700-5p
- hsa-miR-8089
- hsa-miR-4467
